autism, susceptibility to, X-linked 4
Homo sapiens, GenCC gene-disease validity submissions

Identifier: MONDO:0010440

Genes (1):
- PTCHD1 (patched domain containing 1): strong (x-linked, Labcorp Genetics (formerly Invitae)) PMID:20844286 PMID:21091464; definitive (x-linked, Laboratory for Molecular Medicine); definitive (x-linked, G2P) PMID:20844286 PMID:33856728
